Curated Gene Ontology annotations of one organism
Evidence codes: ISS sequence or structural similarity

mitochondrial inner membrane (cellular component, GO:0005743)
- MT-CYB (Cytochrome b): located in, ISS

Organism: Fregetta tropica
